Set: abnormality of temperature regulation
Species: Homo sapiens
Database: Harmonizome dataset GWASdb SNP-Phenotype Associations
Description: An abnormality of temperature homeostasis. (Human Phenotype Ontology, HP_0004370)
Link: http://jjwanglab.org/gwasdb/gwasdb2/gwasdb2/go_trait/HP:0004370
Set type: phenotype
Association: gene-phenotype associations by manual GWAS curation
Measurement: genetic association by data aggregation from genome-wide association and other genetic association studies

Genes (44):
HBB, OR51F1, OR51B5, ABO, ATP2B4, CDH13, POMGNT2, ZNF804A, DDC, NR1I2, OR51E2, MAST2, DIS3L2, SLC24A3, PLXNA4, MTHFD1L, CNNM1, PLEKHA6, PRKN, FAM53B, CIAPIN1, MAML2, STON2, WWOX, MEIS1,
MTMR10, HNMT, POLR2C, TSHZ2, STAC, HNRNPUL1, OR13D1, CHST11, GABRG3, LRRTM4, LOC648987, RYR2, ZNF329, HIVEP3, OPCML, LOC400927, LINC01587, DCLK1, DEPTOR
